GPCR ligand binding
Rattus norvegicus, Reactome, Enrichment Map gene sets

Identifier: 10184533
Note: members projected from human orthologs

Genes (385):
Penk, Edn2, Npsr1, Cxcl6, Adra2a, Edn3, Insl3, Htr4, Npw, Gpr65, Ptafr, Mc3r, Ucn, Nps, Ptger4, Lhcgr, Hebp1, Ptgfr, Tas1r1, Pnoc, Calcr, Cxcl11, Tas2r13, Gphb5, Sucnr1,
Gpr17, Opn1mw, Ccl17, Rxfp2, Oprk1, Cxcl13, Lpar2, Kiss1r, Taar5, Chrm4, Tas2r136, Cxcl1, Htr1b, Ccr6, Gprc6a, Gpr18, Tas2r108, Pyy, Sct, Drd4, Gpr132, Rln1, Cysltr1, Gng12, Htr6,
Cysltr2, Pth2r, Plppr2, Ece2, Htr5a, Ccl19, Grpr, Adora2b, Ccrl2, Adm2, Fpr2, Rho, Uts2r, Ramp1, Sst, Casr, Ackr2, Cxcl2, Iapp, Adm, Adcyap1, Npff, Gng4, Grm8, Gnas,
Mtnr1b, Sctr, Gcgr, Vipr1, Gpr37, Gabbr1, Cxcr2, Npy1r, Ednrb, Adora1, Hrh4, C3, C3ar1, Lpar4, Ccl21, Htr7, Taar8c, Pf4, Mc2r, Chrm5, Ptgir, Tas2r7, Prlhr, Cckbr, Plppr3,
Tas2r126, Taar9, Ccl27, Cnr1, Hcrtr1, Nln, Ffar2, Oxt, Taar2, Lpar5, Nms, App, Ackr4, Pmch, Grm2, Fshb, Hcrt, Htr2b, Adra2b, Qrfp, F2rl1, Ece1, Ccr7, Brs3, Ccr5,
Gnb5, Gpr39, Taar8a, Adora3, Opn3, Oxtr, Xk, S1pr5, Npbwr1, Gpr35, P2ry6, Tas1r2, Npffr2, Ccr10, Htr1a, Plppr1, C5ar1, Gng5, Lpar6, Lpar1, Ffar1, Vipr2, Lhb, Cxcl9, Htr2a,
Gnb4, Pth1r, Uts2b, Ppy, Tas2r137, Oxgr1, Grm5, Ccr4, Tas2r106, Sstr5, Taar6, Tas2r118, Npy, Nmur2, Prokr1, Gng7, P2ry1, Rln3, Ptger2, Chrm3, Crhr1, Gngt1, Grp, S1pr2, Trh,
Tac1, Mchr1, Opn4, Gpr68, Gnrh1, Ramp3, Ptgdr, Opn5, Adrb2, Adra1a, Tas2r131, Tas2r138, Cxcr6, Grm3, Anxa1, S1pr1, Galr1, Apln, Hcar2, Tbxa2r, Ramp2, Kiss1, Prok2, Htr1d, Ptgdr2,
P2ry4, P2ry14, Calca, Gnb2, Fpr1, Rgr, F2r, Taar3, Nmb, Ccl6, Ltb4r, Cck, Gabbr2, Cxcl3, P2ry13, Gal, Ucn3, Rxfp1, Edn1, Cxcr1, Glp2r, Tac3, Opn1sw, Drd2, Tacr3,
Nmur1, Ccl11, Pdyn, C5, Mc4r, Uts2, Qrfprl, Fpr2l3, Ccr8, Mc1r, Grm4, Ghrhr, Ackr3, Rrh, Ltb4r2, Xcl1, Gpr55, Ucn2, Gcg, Avpr2, Cckar, Nmu, Gng3, Agtr2, Avp,
Tacr1, Sstr4, Cga, Hrh1, Prokr2, Vip, Psap, Grm6, Npy4r, Crh, Gipr, Plppr5, P2ry2, Npy5r, Prok1, Cxcl10, Adra1d, Sstr2, C5ar2, Gnb3, Chrm2, Ntsr2, Gpbar1, Npffr1, S1pr4,
Ntsr1, Ppbp, Nts, Drd5, Tas1r3, Tas2r144, Ffar3, Drd3, Tas2r139, Pomc, Htr1f, Ednra, Cxcr3, Cmklr1, Pth2, Tas2r120, Npb, Kel, Galr3, Ccl3, Crhbp, Cxcl12, Cxcr4, Gng8, Rxfp3,
Cx3cl1, Ccl5, Gnb1, Gpha2, Fshr, Pth, Bdkrb2, Cd55, F2rl2, Cnr2, Adgre1, Sstr1, Gpr143, Tas2r135, Adrb3, Plppr4, Glp1r, Ccl25, Chrm1, Tacr2, Adora2a, Avpr1a, Hrh2, Tshr, Ccr9,
Ptgdrl, F2, Cxcl16, Agtr1, Gip, S1pr3, Ccl4, Aplnr, Ptger3, Agt, Gpr183, Adrb1, Cx3cr1, Cxcr5, Ccl9, Tas2r140, F2rl3, Oprd1, Gpr4, Hcar1, Adgre5, Gnrhr, P2ry10, Hrh3, Gper1,
Xcr1, Gng11, Adra1b, Prlh, Ccr3, Gpr37l1, Adra2c, Calcrl, Ghrh, Lpar3, Hcrtr2, Htr2c, Oprm1, Taar1, Kng1, Ccl12, Crhr2, Ptger1, Ccl1, Trhr, Oprl1, Gng10-ps1, Sstr3, Pthlh, P2ry12,
Tshb, Nmbr, Grm1, Bdkrb1, Tas2r119, Ccl20, Mc5r, Galr2, Calcb, Grm7
